dAMP salvage
Canis lupus familiaris, Gene Ontology annotations

Any process which produces a dAMP from derivatives of it, without de novo synthesis.

Identifier: GO:0106383
Parent terms: is a dAMP biosynthetic process; is a purine deoxyribonucleotide salvage
Aspect: biological process
Evidence codes: IEA electronic annotation

Genes annotated directly (1):
- DGUOK (deoxyguanosine kinase): involved in, IEA
